Compound: A-70108
Species: Homo sapiens
Database: DSigDB
Evidence: PubChem bioassay activity

Targets (5):
- CYP2C19 (cytochrome P450 family 2 subfamily C member 19): Potency 1.0 uM
- CYP2C9 (cytochrome P450 family 2 subfamily C member 9): Potency 6.3096 uM
- DRD1 (dopamine receptor D1): Potency 0.2909 uM; Potency 5.0119 uM
- STK33 (serine/threonine kinase 33)
- TDP1 (tyrosyl-DNA phosphodiesterase 1): Potency 6.6838 uM; Potency 9.4411 uM
